Organism: Schizosaccharomyces pombe
Source: PomBase single-locus phenotype annotations

Genes whose perturbation gives this phenotype (5):
- klp6 (kinesin-8 family plus-end directed microtubule motor Klp6): klp6delta (deletion, microscopy) PMID:27146110
- cdc48 (AAA family ATPase CDC48): cdc48-353 (amino_acid_mutation, Not assayed or wild type, Western blot assay) PMID:35320724
- int6 (translation initiation factor): int6delta (deletion, microscopy) PMID:11121040
- cdc13 (G2/M B-type cyclin Cdc13): cdc13+ (wild_type, Overexpression, microscopy) PMID:26527280; cdc13delta1-67 (partial_amino_acid_deletion, Not assayed or wild type, microscopy) PMID:26527280
- klp5 (kinesin-8 family plus-end directed microtubule motor Klp5): klp5delta (deletion, microscopy) PMID:27146110

Phenotype: delayed onset of mitotic sister chromatid separation
A cellular process phenotype observed in the vegetative growth phase of the life cycle in which mitotic sister chromatid separation begins later than normal.
Identifier: FYPO:0004705
Synonyms: delayed mitotic sister chromatid separation; delayed onset of mitotic sister chromatid separation during vegetative growth; delayed onset of sister chromatid separation during mitosis
Parent terms: is a abnormal mitotic sister chromatid separation
